Organism: Homo sapiens
Source: Enrichr library Virus-Host PPI P-HIPSTer 2020
Set type: human proteins that interact, or are predicted to interact, with a virus or viral protein
Resource: http://phipster.org/

Genes (64):
ACAP2 ANKRD20A1 ANKRD23 ANKRD31 ANKRD37 ANKRD49 ANKRD66 APP ASB16 ASB18 ASB4 ATM BAIAP2L2 BARD1 BRCA1 CCDC87 CDK2 CDKN2C CSNK2A1 CUL5 EP300 ESR1 EZR GRB2 HSPA4
HSPA8 ILK ISG15 MEIS1 MEIS3P1 MEIS3P2 MSN MTPN NEDD8 NOTCH1 PIK3R1 POTEE POTEJ PPP1R12A PPP1R27 PRC1 RAD23B RPS27A SF3A1 SFN SRC STAT1 STAT3 STX11 SUMO2
TCERG1 UBB UBC UBD UBQLN3 USH1G VHL YWHAB YWHAE YWHAG YWHAH YWHAQ YWHAZ ZSCAN10

Gene list: Cercopithecine alphaherpesvirus 2 tegument protein VP22 (gene: UL49)
